Organism: Homo sapiens
Source: Harmonizome dataset WikiPathways Pathways 2014
Set type: pathway

Genes (17):
- MAPK3 (mitogen-activated protein kinase 3)
- HTR2A (5-hydroxytryptamine receptor 2A)
- HTR2B (5-hydroxytryptamine receptor 2B)
- GNAQ (G protein subunit alpha q)
- MAP2K2 (mitogen-activated protein kinase kinase 2)
- ELK4 (ETS transcription factor ELK4)
- MAP2K1 (mitogen-activated protein kinase kinase 1)
- ITPR1 (inositol 1,4,5-trisphosphate receptor type 1)
- RAF1 (Raf-1 proto-oncogene, serine/threonine kinase)
- HTR2C (5-hydroxytryptamine receptor 2C)
- MAPK1 (mitogen-activated protein kinase 1)
- ELK1 (ETS transcription factor ELK1)
- GATA4 (GATA binding protein 4)
- MAPKAPK2 (MAPK activated protein kinase 2)
- SRF (serum response factor)
- RASGRP1 (RAS guanyl releasing protein 1)
- RASGRF1 (Ras protein specific guanine nucleotide releasing factor 1)

Set: Serotonin Receptor 2 and ELK-SRF/GATA4 signaling(Homo sapiens)
Link: http://www.wikipathways.org/instance/WP732_r80010
